PFOCR Pathway Figure Associations 2024
Organism: Homo sapiens
Source: Harmonizome
Sets of genes/proteins extracted from pathway figures in research publications using optical character recognition, updated for 2024

CD14, CDK5, EBP, EGR1, VDR (PMC2820234__F3; Suggested signaling of the early stages of 1,25D-induced monocytic differentiation (Pathway Figure Optical Character Recognition, ))
ADIPOR1, ADIPOR2, TNF (PMC3159112__F5; Ad signaling in endothelial cells (Pathway Figure Optical Character Recognition, ))
PTEN, TSC1, TSC2 (PMC2978223__F1; Daphnia pulex insulin and TOR signalling pathways, adapted from Drosophila melanogaster [] (Pathway Figure Optical Character Recognition, ))
CCR5, CD4, LSP1 (PMC2766677__F7; Proposed scheme of the signaling pathway leading to immature dendritic cell chemotaxis upon exposure to M-tropic gp120 (Pathway Figure Optical Character Recognition, ))
MTOR, PTEN, RHEB, TSC1, TSC2 (PMC3096731__F1; Eph receptor and mTOR pathway crosstalk: implications for cancer (Pathway Figure Optical Character Recognition, ))
BRAF, MTOR, PTEN, RET (PMC2935335__F1; The highly simplified PI3K/Akt and MAP kinase pathways in thyroid cancer (Pathway Figure Optical Character Recognition, ))
IRS1, MTOR, PTEN, TSC1, TSC2 (PMC2930805__F1; Metabolic signaling pathway of candidate pathway (Pathway Figure Optical Character Recognition, ))
FADD, TNF, TRADD, TRAF2 (PMC2974215__F2; TNF-dependent signalling pathways mediated through TNFR1 and TNFR2 (Pathway Figure Optical Character Recognition, ))
CAT, IL4, IL4R, LAT (PMC2954288__F10; Hypothetical model for SWAP-70 function in mast cell FcERI signaling (Pathway Figure Optical Character Recognition, ))
DNA2, FEN1, LIG1, PIF1 (PMC3009898__F6; Model for an alternative Okazaki fragment-processing pathway in vivo (Pathway Figure Optical Character Recognition, ))
APC, CXCL10, OAS1, TG, TRIM21, TSHR (PMC3106338__F10; INTERFERON-ALPHA MEDIATES THE DEVELOPMENT OF AUTOIMMUNITY BOTH BY DIRECT TISSUE TOXICITY AND THROUGH IMMUNE-CELL RECRUITMENT MECHANISMS (Pathway Figure Optical Character Recognition, ))
CDK2, CDK4, CDKN2A, MDM2, TF (PMC3096194__F1; Cell cycle is controlled by the Rb pathway and p53 pathway (Pathway Figure Optical Character Recognition, ))
EGFR, MTOR, PTEN (PMC2917385__F1; Tumor Microenvironment in Non-Small Cell Lung Cancer (Pathway Figure Optical Character Recognition, ))
KIF3A, KIF3B, WWP2 (PMC2822520__F7; A working model for endosomal transport involving CLC-5 and KIF3B interaction in polarized cells (Pathway Figure Optical Character Recognition, ))
ALAD, HPR, NADK (PMC2857869__F4a; Metabolic Engineering for Production of Biorenewable Fuels and Chemicals: Contributions of Synthetic Biology (Pathway Figure Optical Character Recognition, ))
BRAF, EGFR, GRB2, KRAS, PIK3CA, PTEN (PMC3006043__F3; Colorectal Cancer Molecular Biology Moves Into Clinical Practice (Pathway Figure Optical Character Recognition, ))
APC, BAX, BRAF, MT-CO2, CTNNB1, MLH1 (PMC2871659__F1; Overall scheme of key genetic and epigenetic events in colorectal tumorigenesis (Pathway Figure Optical Character Recognition, ))
IL13RA1, IL13RA2, IL4R, STAT6 (PMC3087179__F5; IL-4R Drives Dedifferentiation, Mitogenesis and Metastasis in Rhabdomyosarcoma (Pathway Figure Optical Character Recognition, ))
BAX, CTNNB1, GSK3B, PTEN (PMC2885703__F11; WNT1-Inducible Signaling Pathway Protein-1 Activates Diverse Cell Survival Pathways and Blocks Doxorubicin-induced Cardiomyocyte Death (Pathway Figure Optical Character Recognition, ))
ADA, ADO, AR (PMC2922475__F1; CD73: A novel target for cancer immunotherapy (Pathway Figure Optical Character Recognition, ))
CYP2E1, MYD88, TLR4 (PMC3124877__F1; Pathway of alcoholic injury resulting in the direct production of oxidative stress and the LPS-TLR pathway that culminates in production of cytokines and other inflammatory processes that result in hepatitis of the liver (Pathway Figure Optical Character Recognition, ))
AR, BAD, EGF, IGF1R, MTOR, PTEN (PMC3004666__F1; Cetuximab in the treatment of colorectal cancer. (Pathway Figure Optical Character Recognition, ))
BARD1, BRCA1, RAD51 (PMC2984446__F10; PI 3 Kinase Related Kinases-Independent Proteolysis of BRCA1 Regulates Rad51 Recruitment during Genotoxic Stress in Human Cells (Pathway Figure Optical Character Recognition, ))
CD44, ECD, FADD, FAS, MTOR (PMC3038050__F1; Mechanisms by which CD44 can modulate cell death (Pathway Figure Optical Character Recognition, ))
CCL5, CD4, CR1, TLR9 (PMC3175613__F3; Proposed in vivo innate and adaptive immune responses to AAV vectors (Pathway Figure Optical Character Recognition, ))
MCM2, MCM3, MCM4, MCM5, MCM6, MCM7 (PMC3021128__F7; Mec1 is one of multiple kinases that prime the Mcm2-7 helicase for phosphorylation by Cdc7 (Pathway Figure Optical Character Recognition, ))
ADO, TYW1, TYW3 (PMC2747168__F1; Acp-group transfer catalyzed by PhTYW2 (Pathway Figure Optical Character Recognition, ))
EGFR, MAPK1, MTOR, PTEN (PMC2839169__F1; Simplified illustration of the epidermal growth factor receptor (EGFR) pathway with the RAS/MAPK and PIK3CA/PTEN cascades (Pathway Figure Optical Character Recognition, ))
EGFR, MTOR, TSC2 (PMC2759052__F1; Signal transduction pathway mediated by epidermal growth factor receptor (EGFR) (Pathway Figure Optical Character Recognition, ))
ABCC1, RAB3A, SKI, SPNS2 (PMC2871498__F9; Working model for S1P/SK/S1PR interplay during acrosomal exocytosis (Pathway Figure Optical Character Recognition, ))
